Organism: Drosophila melanogaster
Source: FlyEnrichr library GO Biological Process GeneRIF Predicted zscore
Set type: genes predicted for the term from their co-expression with genes already linked to it

Genes (53):
- dally (division abnormally delayed)
- Thor (thor)
- Idh (Isocitrate dehydrogenase)
- norpA (no receptor potential A)
- GstE14 (Glutathione S transferase E14)
- Dys (Dystrophin)
- SPE (Spatzle-Processing Enzyme)
- dsb (debris buster)
- LpR1 (Lipophorin receptor 1)
- Gba1b (Glucocerebrosidase 1b)
- Start1 (Start1)
- bgm (bubblegum)
- anchor (anchor)
- Ncc69 (sodium chloride cotransporter 69)
- vvl (ventral veins lacking)
- AdamTS-A (ADAM metallopeptidase with thrombospondin type 1 motif A)
- Cyp6g2 (Cytochrome P450 6g2)
- PKD (Protein Kinase D)
- foxo (forkhead box, sub-group O)
- wnd (wallenda)
- Tps1 (Trehalose-6-phosphate synthase 1)
- tsl (torso-like)
- CLIP-190 (Cytoplasmic linker protein 190)
- CrzR (Corazonin receptor)
- Egfr (Epidermal growth factor receptor)
- ltl (larval translucida)
- spok (spookier)
- per (period)
- Wdr62 (WD repeat domain 62)
- mxt (mextli)
- t (tan)
- eas (easily shocked)
- HDAC6 (Histone deacetylase 6)
- mino (minotaur)
- ACC (Acetyl-CoA carboxylase)
- if (inflated)
- Npc1a (Niemann-Pick type C-1a)
- Iris (iris)
- Plc21C (Phospholipase C at 21C)
- Dif (Dorsal-related immunity factor)
- Pkn (Protein kinase N)
- Gpdh1 (Glycerol-3-phosphate dehydrogenase 1)
- wdp (windpipe)
- Idgf4 (Imaginal disc growth factor 4)
- phtm (phantom)
- PGRP-LC (Peptidoglycan recognition protein LC)
- whd (withered)
- Desat1 (Desaturase 1)
- wit (wishful thinking)
- nec (necrotic)
- Lpin (Lipin)
- modSP (modular serine protease)
- ouib (ouija board)

Gene list: sterol biosynthetic process (GO:0016126)
